Organism: Gallus gallus
Source: Gene Ontology annotations
Aspect: molecular function
Evidence codes: IBA biological aspect of ancestor; IEA electronic annotation

Genes annotated directly (5):
- ABCA7 (ATP binding cassette subfamily A member 7): enables, IBA
- ABCG1 (ATP binding cassette subfamily G member 1): enables, IEA
- ABCB1LA (ATP-binding cassette, sub-family B (MDR/TAP), member 1-like A): enables, IEA
- ABCB1 (ATP binding cassette subfamily B member 1): enables, IEA
- ABCA1 (ATP binding cassette subfamily A member 1): enables, IBA; IEA

GO term: phosphatidylcholine floppase activity
Catalysis of the movement of phosphatidylcholine from the cytosolic to the exoplasmic leaflet of a membrane, using energy from the hydrolysis of ATP.
Identifier: GO:0090554
Synonyms: phosphatidylcholine floppase activity (cytosolic to exoplasmic leaflet)
Parent terms: is a phosphatidylcholine intramembrane carrier activity; is a floppase activity
